Shallow acetabular fossae
Homo sapiens, DisGeNET, all sources

UMLS: C1854910
Class: Finding

Score 0.1 to 0.3 (8):
GATA1 HOXA11 TBX4 SMARCAL1 RAB23 UFSP2 IFIH1 GNPTAB
